Seed_coat
Homo sapiens, Enrichr library Jensen TISSUES

Set type: genes or proteins expressed in a tissue or cell type
Resource: http://tissues.jensenlab.org/

Genes (14):
- ACOT11 (acyl-CoA thioesterase 11)
- DESI2 (desumoylating isopeptidase 2)
- GUSB (glucuronidase beta)
- LSM4 (LSM4 homolog, U6 small nuclear RNA and mRNA degradation associated)
- MAP1LC3C (microtubule associated protein 1 light chain 3 gamma)
- MED6 (mediator complex subunit 6)
- MT-TH (mitochondrially encoded tRNA histidine)
- NTMT1 (N-terminal Xaa-Pro-Lys N-methyltransferase 1)
- PIGG (phosphatidylinositol glycan anchor biosynthesis class G (EMM blood group))
- RAPGEF1 (Rap guanine nucleotide exchange factor 1)
- RGL2 (ral guanine nucleotide dissociation stimulator like 2)
- RGL3 (ral guanine nucleotide dissociation stimulator like 3)
- WIPF1 (WAS/WASL interacting protein family member 1)
- ZKSCAN5 (zinc finger with KRAB and SCAN domains 5)
